Organism: Homo sapiens
Source: Harmonizome dataset HPO Gene-Disease Associations
Set type: phenotype
Association: gene-phenotype associations by mapping disease genes to disease phenotypes
Measurement: association by data aggregation

Genes (67):
- CTNS (cystinosin, lysosomal cystine transporter)
- ACP5 (acid phosphatase 5, tartrate resistant)
- TMEM67 (transmembrane protein 67)
- IFT122 (intraflagellar transport 122)
- VIPAS39 (VPS33B interacting protein, apical-basolateral polarity regulator, spe-39 homolog)
- CLCN5 (Cl-/H+ antiporter 5)
- CA2 (carbonic anhydrase 2)
- PKHD1 (PKHD1 ciliary IPT domain containing fibrocystin/polyductin)
- NPHS1 (NPHS1 adhesion molecule, nephrin)
- FERMT1 (FERM domain containing kindlin 1)
- MT-ND1 (mitochondrially encoded NADH dehydrogenase 1)
- PTPRO (protein tyrosine phosphatase receptor type O)
- PMM2 (phosphomannomutase 2)
- BCS1L (BCS1 ubiquinol-cytochrome c reductase complex chaperone)
- CEP83 (centrosomal protein 83)
- OCRL (OCRL inositol polyphosphate-5-phosphatase)
- NPHP1 (nephrocystin 1)
- EPG5 (ectopic P-granules 5 autophagy tethering factor)
- CEP164 (centrosomal protein 164)
- MT-TS2 (mitochondrially encoded tRNA serine 2 (AGU/C))
- ALMS1 (ALMS1 centrosome and basal body associated protein)
- ALG8 (ALG8 alpha-1,3-glucosyltransferase)
- MT-TQ (mitochondrially encoded tRNA glutamine)
- MT-TS1 (mitochondrially encoded tRNA serine 1 (UCN))
- MT-TF (mitochondrially encoded tRNA phenylalanine)
- GLIS2 (GLIS family zinc finger 2)
- ANTXR1 (ANTXR cell adhesion molecule 1)
- NPHP4 (nephrocystin 4)
- ALDOB (aldolase, fructose-bisphosphate B)
- CPT1A (carnitine palmitoyltransferase 1A)
- ETFDH (electron transfer flavoprotein dehydrogenase)
- MT-TH (mitochondrially encoded tRNA histidine)
- MT-CO1 (mitochondrially encoded cytochrome c oxidase I)
- MT-ND6 (mitochondrially encoded NADH dehydrogenase 6)
- REN (renin)
- SLC34A1 (solute carrier family 34 member 1)
- MMUT (methylmalonyl-CoA mutase)
- SFTPC (surfactant protein C)
- AGTR1 (angiotensin II receptor type 1)
- MT-TW (mitochondrially encoded tRNA tryptophan)
- GLA (galactosidase alpha)
- IQCB1 (IQ motif containing B1)
- LRP2 (LDL receptor related protein 2)
- UMOD (uromodulin)
- CEP290 (centrosomal protein 290)
- MT-TL1 (mitochondrially encoded tRNA leucine 1 (UUA/G))
- NPHP3 (nephrocystin 3)
- ACE (angiotensin I converting enzyme)
- AGT (angiotensinogen)
- GBE1 (1,4-alpha-glucan branching enzyme 1)
- VPS33B (VPS33B late endosome and lysosome associated)
- MT-CO3 (mitochondrially encoded cytochrome c oxidase III)
- RRM2B (ribonucleotide reductase regulatory TP53 inducible subunit M2B)
- MYO1E (myosin IE)
- INVS (inversin)
- MUC1 (mucin 1, cell surface associated)
- WDR19 (WD repeat domain 19)
- ETFA (electron transfer flavoprotein subunit alpha)
- ETFB (electron transfer flavoprotein subunit beta)
- MT-ND5 (mitochondrially encoded NADH dehydrogenase 5)
- BSND (barttin CLCNK type accessory subunit beta)
- XPNPEP3 (X-prolyl aminopeptidase 3)
- MT-CO2 (mitochondrially encoded cytochrome c oxidase II)
- MT-ND4 (mitochondrially encoded NADH dehydrogenase 4)
- MRPS22 (mitochondrial ribosomal protein S22)
- COG6 (component of oligomeric golgi complex 6)
- SDCCAG8 (SHH signaling and ciliogenesis regulator SDCCAG8)

Gene set: abnormality of the renal tubule
An abnormality of the renal tubules. (Human Phenotype Ontology, HP_0000091)
Link: http://compbio.charite.de/hpoweb/showterm?id=HP:0000091
